GO term: regulation of apoptotic DNA fragmentation
Species: Rattus norvegicus
Database: Gene Ontology annotations
Description: Any process that modulates the frequency, rate or extent of apoptotic DNA fragmentation.
Identifier: GO:1902510
Synonyms: regulation of DNA catabolic process during apoptosis; regulation of DNA catabolism during apoptosis; regulation of DNA fragmentation involved in apoptotic nuclear change; regulation of endonucleolytic DNA catabolic process involved in apoptosis
Parent terms: is a regulation of DNA catabolic process
Regulates: regulates apoptotic DNA fragmentation
Child terms with annotated genes: negative regulation of apoptotic DNA fragmentation (4); positive regulation of apoptotic DNA fragmentation (7)
Aspect: biological process
Evidence codes: ISO sequence orthology

Genes annotated directly (3):
- Cidea (cell death-inducing DFFA-like effector a): involved in, ISO
- Aifm1 (apoptosis inducing factor, mitochondria associated 1): acts upstream of or within, ISO
- Apaf1 (apoptotic peptidase activating factor 1): acts upstream of or within, ISO

Further genes annotated to more specific terms (11):
- Igfbp3 (insulin-like growth factor binding protein 3)
- Gata5 (GATA binding protein 5)
- Nmnat1 (nicotinamide nucleotide adenylyltransferase 1)
- Dffb (DNA fragmentation factor subunit beta)
- Il6 (interleukin 6)
- Pam16 (presequence translocase associated motor 16)
- Bax (BCL2 associated X, apoptosis regulator)
- Endog (endonuclease G)
- Casp3 (caspase 3)
- Dffa (DNA fragmentation factor subunit alpha)
- Hsf1 (heat shock transcription factor 1)
